H-NS complex
Escherichia coli K-12, Gene Ontology annotations

A multimer of H-NS proteins that is involved in bacterial nucleoid condensation and negative regulation of global gene expression by directly binding to promoter regions. Recognizes both structural and sequence-specific motifs in double-stranded DNA and has binding preference for bent DNA.

Identifier: GO:1990121
Synonyms: DNA-binding protein H-NS complex; histone-like protein H-NS complex
Parent terms: is a DNA bending complex; part of cytosol; part of bacterial nucleoid
Aspect: cellular component
Evidence codes: IPI physical interaction

Genes annotated directly (1):
- H-NS: part of, IPI PMID:12592399
